PMC3317641 F6
Homo sapiens, Enrichr library PFOCR Pathways 2023

Study: PMC3317641
Set type: genes read from a pathway figure of a published paper
Resource: https://pfocr.wikipathways.org/

Genes (21):
ADM, CCN1, CCN2, EMP2, ETS1, ETS2, HMGCS1, IL1RAP, KLF4, KLF6, KRT14, KRT5, LTBP2, MYC, PSAT1, RND3, SPRR1B, TAF5L, TGM2, THBS1, TUBB3
